Set: Megakaryocyte (MK) - Bone Marrow
Species: Homo sapiens
Database: Enrichr library HuBMAP ASCTplusB augmented 2022
Set type: marker genes of a cell type
Resource: https://hubmapconsortium.github.io/ccf-asct-reporter/

Genes (103):
CLEC5A TREM1 CMTM5 CD36 S100A9 ADGRE1 S100A8 LILRB3 OR2W3 RASGRP4 AHSP VWF SIRPB1 DOK2 SPTB SERPINB10 MS4A6A RHAG CCR1 HBB PPBP S100A12 LILRA1 RAB44 TUBB1
CYBB MCEMP1 FGR GRAP2 TLR2 CA1 ARG1 XK HCK APOBR FCN1 ITGB3 KEL MYL4 VSIG4 FPR1 HAL F13A1 NFAM1 HK3 LRRC25 ANK1 C3AR1 ADGRG3 ACP3
DMTN HBG2 HBA1 SLCO4C1 SELP ITGA2B ITGAM MS4A3 NCF2 LAT CD300LB SIGLEC7 PDZK1IP1 P2RY13 TREML1 SLFN14 TLR8 SERPINA1 STX11 CD300C LY6G6F CST7 PILRA SPTA1 CD14
NKG7 CA2 PF4 EPB42 HBD SIGLEC9 RNASE3 CAVIN2 GATA1 FCGR2A CD93 NLRC4 GP9 ALAS2 MNDA LGALS12 AOAH CXCR2P1 HBA2 GP1BA FPR2 CLEC1B GP6 FCGR3A GPR141
CLEC12A C1QA FCGR1A
